autosomal recessive osteopetrosis 8
Homo sapiens, Alliance of Genome Resources disease annotations

An osteopetrosis characterized by autosomal recessive inheritance that has material basis in homozygous mutation in the SNX10 gene on chromosome 7p15.

Identifier: DOID:0110940
Synonyms: OPTB8; SNX10-RELATED CONDITION
Parent terms: is a autosomal recessive disease; is a osteopetrosis
Evidence codes: IAGP association of genotype and phenotype; IEA electronic annotation

Associated genes (1):
- SNX10 (sorting nexin 10): implicated via orthology, IEA based on Snx10 (Mmu) | implicated, IAGP
